Organism: Homo sapiens
Source: Harmonizome dataset HMDB Metabolites of Enzymes
Set type: metabolite
Association: protein-metabolite associations by manual literature curation
Measurement: association by literature curation

Genes (34):
APOA1 APOA4 APOA5 APOB APOC3 APOE CD36 CEL CES1 CETP CPT1A CPT1B CPT2 DGAT1 DGAT2 LIPA LIPC LIPE LIPF LIPG LPL MGLL MOGAT1 MOGAT2 MOGAT3
MTTP P4HB PLB1 PNLIP PNLIPRP1 PNLIPRP2 PNPLA3 PNPLA4 SLC27A1

Set: TG(20:2n6/22:4(7Z,10Z,13Z,16Z)/o-18:0)
Link: http://www.hmdb.ca/metabolites/HMDB53549
